# Leukemia_Wilson06_50genes_SigDifferentialClusterC

Organism: Homo sapiens
Source: GeneSigDB
Tissue: Leukemia
Study organism: Human
Platform: affy_HG-U95Av2
Source paper: PMID 16597596, TableS1-31

Table S1.3. Genes with significant differential expression patterns between the VxInsight cluster C and the rest of the cases

Genes (45):
- AC006978.6
- ACD (ACD shelterin complex subunit and telomerase recruitment factor)
- AL121833.1
- ALG8 (ALG8 alpha-1,3-glucosyltransferase)
- BCAT2 (branched chain amino acid transaminase 2)
- BCS1L (BCS1 ubiquinol-cytochrome c reductase complex chaperone)
- BDH1 (3-hydroxybutyrate dehydrogenase 1)
- COMMD4 (COMM domain containing 4)
- COPS7A (COP9 signalosome subunit 7A)
- CYB561D2 (cytochrome b561 family member D2)
- DHRS3 (dehydrogenase/reductase 3)
- DYNLL1 (dynein light chain LC8-type 1)
- G3BP1 (G3BP stress granule assembly factor 1)
- GART (phosphoribosylglycinamide formyltransferase, phosphoribosylglycinamide synthetase, phosphoribosylaminoimidazole synthetase)
- HERPUD1 (homocysteine inducible ER protein with ubiquitin like domain 1)
- IL10RA (interleukin 10 receptor subunit alpha)
- INSIG1 (insulin induced gene 1)
- IRF4 (interferon regulatory factor 4)
- LILRA4 (leukocyte immunoglobulin like receptor A4)
- MALT1 (MALT1 paracaspase)
- MRPL40 (mitochondrial ribosomal protein L40)
- MRPS11 (mitochondrial ribosomal protein S11)
- NPC1 (NPC intracellular cholesterol transporter 1)
- PCYT2 (phosphate cytidylyltransferase 2, ethanolamine)
- PIGF (phosphatidylinositol glycan anchor biosynthesis class F)
- POP5 (POP5 ribonuclease P/MRP subunit)
- PPP1R16B (protein phosphatase 1 regulatory subunit 16B)
- PREP (prolyl endopeptidase)
- PTPRE (protein tyrosine phosphatase receptor type E)
- RAB9A (RAB9A, member RAS oncogene family)
- RABEPK (Rab9 effector protein with kelch motifs)
- RNF167 (ring finger protein 167)
- SCAP (SREBF chaperone)
- SDS (serine dehydratase)
- SERPINF1 (serpin family F member 1)
- SH2B3 (SH2B adaptor protein 3)
- SMAD3 (SMAD family member 3)
- SP100 (SP100 nuclear body protein)
- TAB2 (TGF-beta activated kinase 1 (MAP3K7) binding protein 2)
- TMED10 (transmembrane p24 trafficking protein 10)
- TRAPPC12 (trafficking protein particle complex subunit 12)
- UBE3B (ubiquitin protein ligase E3B)
- UBTF (upstream binding transcription factor)
- UROS (uroporphyrinogen III synthase)
- ZFTRAF1 (zinc finger TRAF-type and ring finger containing 1)
